microRNA set: GO2001241 positive regulation of extrinsic apoptotic signaling pathway in absence of ligand
Species: Mus musculus
Database: miEAA, miRWalk GO mature

microRNAs (2):
- mmu-miR-24-3p
- mmu-miR-149-5p
